negative regulation of monocyte chemotactic protein-1 production (GO:0071638)
Rattus norvegicus, miEAA, GO Annotations indirect mature

microRNAs (1):
rno-miR-423-3p
